# clinodactyly of the 5th finger

Organism: Homo sapiens
Source: Harmonizome dataset HPO Gene-Disease Associations
Set type: phenotype
Association: gene-phenotype associations by mapping disease genes to disease phenotypes
Measurement: association by data aggregation

Clinodactyly refers to a bending or curvature of the fifth finger in the radial direction (i.e., towards the 4th finger). (Human Phenotype Ontology, HP_0004209)

Genes (192):
UBR1, GJA1, FGD1, FANCE, CCDC8, FANCL, ARID1B, HOXD13, LEMD3, ESCO2, MASP1, FANCA, GPC4, CLIP2, PCNT, CPAP, YWHAE, MBD5, BCR, PALB2, RNF216, KPTN, SATB2, ZC4H2, RAB23,
MAPK1, ROR2, HOXA13, KMT2A, RB1, BRAF, GABRD, FGF10, KRAS, DPAGT1, SH3PXD2B, FANCF, ATRIP, EVC, XYLT1, BUB1, TWIST1, PIGL, ELN, GATA5, TBL2, LMX1B, HDAC8, NIPBL, BRCA2,
GTF2I, ACVR1, FANCD2, CHRNA7, PTEN, PIEZO2, AKT1, KIF7, PIK3R1, SHANK3, RBM8A, BUB1B, CHL1, BMP4, FANCC, TRPS1, CRBN, CEP57, RFC2, BPNT2, GATA6, COL11A1, L1CAM, SLX4, FANCB,
BAZ1B, EMG1, CCNQ, GTF2IRD1, HOXA11, CDT1, SMC1A, SHOX, EFNB1, TBX1, RAF1, HDAC4, PNPLA6, RAD21, CANT1, CUL7, EVC2, KCNJ2, OBSL1, ATRX, LIG4, SHH, GJA5, EIF4A3, JAG1,
PTPN11, NRAS, NAA10, BUB3, FLII, IHH, PAFAH1B1, GDF5, GATA4, STUB1, ERCC4, RAI1, TFAP2B, SMOC1, CNTN4, SCARF2, RNU4ATAC, PRDM16, TP63, FANCG, SLC2A10, FANCI, SRCAP, KCNAB2, SEMA3E,
ATR, FGFR2, A2ML1, GPC3, KAT6B, B3GLCT, FLNB, ORC4, RAB18, PQBP1, H19, SKI, CDC6, IFT43, NOG, WNT5A, HMGA2, PTH1R, ORC1, CREBBP, WDR19, FGFR3, VPS13B, IFT122, TRPV4,
C12orf57, SLC26A2, FANCM, CD96, CRKL, BMP2, SIX6, CHD7, AMER1, BCOR, GDF1, WNT7A, FNBP4, RBBP8, ORC6, SULF1, SALL1, ZFPM2, LIMK1, TBX2, BRIP1, NKX2-5, EBP, RIT1, RAD51C,
SLCO5A1, CITED2, LMBR1, SOS1, SIM1, PITX1, HIC1, BLM, TBX15, BMPR1B, CEP152, OFD1, WDR35, SMC3, TBX4, TFAP2A, NSUN2

Link: http://compbio.charite.de/hpoweb/showterm?id=HP:0004209
